NONHSAT113026
Homo sapiens, LncTarD

Negatively regulated targets (2):
- NFKB1 (nuclear factor kappa B subunit 1): Renal cell carcinoma, transcriptional regulation, cell proliferation(+);tumorigenesis(+);cell invasion(+);cell migration(+);epithelial to mesenchymal transition(+); PMID 31545257
- SNAI2 (snail family transcriptional repressor 2): Renal cell carcinoma, transcriptional regulation, cell proliferation(+);tumorigenesis(+);cell invasion(+);cell migration(+);epithelial to mesenchymal transition(+); PMID 31545257
